Set: GOBP_NEGATIVE_REGULATION_OF_NOTCH_SIGNALING_PATHWAY
Species: Homo sapiens
Database: MSigDB 2026.2.Hs, GO biological process
Description: negative regulation of Notch signaling pathway
Exact source: GO:0045746

Members (37):
AKT1, ARRB1, ARRDC1, BEND6, CBFA2T2, CCNC, CDK3, CHAC1, DLK1, DLK2, DLL1, DLL3, DLL4, EGFL7, FBXW7, GATA2, GDPD5, HEY1, HEY2, HIF1AN, KCTD1, LFNG, MAGEA1, METTL3, MIR1224,
MIR141, MIR200C, MMP14, NEURL1, NRARP, OVOL2, RITA1, TCIM, TSPAN15, WWP2, YTHDF2, ZBTB7A
